Organism: Homo sapiens
Source: GenCC gene-disease validity submissions

Genes (1):
- GRIK2 (glutamate ionotropic receptor kainate type subunit 2): limited (autosomal recessive, Ambry Genetics); strong (autosomal recessive, Labcorp Genetics (formerly Invitae)) PMID:2580260 PMID:17847003; definitive (autosomal recessive, G2P) PMID:17847003; strong (autosomal recessive, PanelApp Australia) PMID:17847003 PMID:25039795

Disease: intellectual developmental disorder, autosomal recessive 6
Identifier: MONDO:0012614
